Organism: Homo sapiens
Source: ChEA3 tissue library, prostate
Content: genes co-expressed with the factor in samples of this tissue

Co-expressed genes (300):
CTIF, CXXC1, PRKD2, CLASRP, MYO18A, MARK4, TRIM8, MVP, OTUD5, RHBDF1, NLRP1, SPTAN1, CBLC, STAT6, FLYWCH1, KMT2B, SYMPK, ZSCAN18, CYB5R3, TEAD3, TPCN1, CCDC120, EHD2, MICALL1, AKAP17A,
FBRS, SORBS3, FSTL3, RAPGEF1, FHIP2B, ZNF335, IL4R, PPP1R12C, CALCOCO1, ARHGAP23, SRC, CWC25, A4GALT, STK24, ARMCX2, CHKB, ZBTB4, MMP2, BRD1, PKD1P6, NXF1, MBD6, NECTIN2, CIC, TCF25,
TFE3, SLC12A4, C22orf23, DTX3, CCDC61, MYO9B, FZR1, MINK1, SMURF1, RAB11FIP3, PLA2G4B, MAPK8IP3, ZMIZ2, ABR, DHX34, STRADA, SIN3B, GABBR1, MAP3K3, STAT5B, CCDC92, GTF2IRD1, CTDP1, TLN1, PIP5K1C,
ACIN1, PPARD, GRIK5, AC138969.4, YJU2B, PLD2, KLC1, PTPN23, LCAT, MEIS3, CSNK1E, EBF4, RP11-1212A22.4, ARHGEF1, LZTR1, CAVIN1, CRAMP1, HPS1, LDB1, ZDHHC1, GAK, KCND1, IRF3, SMAD7, GIGYF1,
PGS1, EME2, PML, TBC1D3L, PHF1, MED12, LZTS2, SMTN, GRIPAP1, MAN2C1, RHOT2, MED15, SYNGAP1, TOP3B, PPP6R2, ARMCX1, SLC39A13, COL4A6, NATD1, MYH9, SH3PXD2B, TOM1L2, PIEZO1, MOB3A, TGFB1I1,
THRA, ABL1, DOCK6, ETS2, PABPN1, KDM5C, KHNYN, NISCH, APBB1, PHC1, ATXN2L, RP11-231C14.4, LEMD2, NOP53, TJAP1, LMF2, GYS1, TSPAN14, SLC25A28, TRIP10, CAMTA2, MFGE8, SNX33, GAS6, ULK1,
CEP170B, VAT1, CSNK1D, FOXP4, NPIPA1, DLGAP4, CLCN7, PNPLA2, ERCC1, GALNS, LIMK2, OPTN, STX4, MAP1LC3A, PHF2, ZNF276, VAMP2, NUCB1, CH17-431G21.1, AC255361.1, SGSM2, NAB2, RIPK3, RAB11B, POLG,
NFKB2, HDAC5, TUBGCP6, LRP10, SHANK3, FAM193B, ZNF219, USP11, APOL1, SIRT7, CENPT, ADD1, GSK3A, IFT140, TGM1, HIP1R, CCDC9, CDC42BPB, STRN4, PLEKHM1, KAT8, CLTCL1, SBF1, RBCK1, ANKRD11,
MARK3, FURIN, KCTD10, ACBD4, CLPTM1, DBNL, LIMA1, SLC66A2, SAFB2, FHIP1B, DUOX1, ME3, LRCH4, RFNG, SRF, CYGB, SPRYD3, PLXNB2, USP20, EP400, RELA, ZDHHC8, SFSWAP, RRAS, TRIP6,
TNFSF12, TSC2, GTPBP6, SHC2, YPEL3, CTDSP2, PCDHGC3, PTOV1, C3, COL27A1, PRKRIP1, APOL2, SH2B1, TEPSIN, FBXO31, CRAT, WNT5B, ARSA, DBNDD2, NPR2, PKD1, CMIP, GNA15, CES2, CYTH2,
AFAP1L2, IL34, PISD, DRC4, CBFA2T3, VASP, WDR1, PACS1, PPP1R15A, HDAC7, TAF1C, PGF, DAPK3, EFEMP2, ZFYVE27, B4GALNT3, METRNL, PDLIM7, TBC1D10A, DUOXA1, ZFC3H1, RUSC2, RP11-1212A22.1, ELMO2, AKAP8L,
TNRC6C, NCOR2, ZNF76, CEP164, SUPT6H, CMTM3, GGA3, TRADD, SYDE1, KDM5D, PRMT2, PYGB, DMPK, BAZ2A, NFE2L1, STAT5A, GGT7, GRAMD1A, ZNF423, ITGB7, FYN, RANBP10, CUL9, ADCY3, RARA

Transcription factor: MBD1 (methyl-CpG binding domain protein 1)
